microRNA set: regulation of interleukin-8 biosynthetic process
Species: Homo sapiens
Database: miEAA, miRPathDB GO Biological process mature

microRNAs (2):
hsa-miR-19a-3p, hsa-miR-34a-5p
